posterior amygdala
Homo sapiens, Harmonizome dataset TISSUES Text-mining Tissue Protein Expression Evidence Scores

Set type: tissue
Association: protein-tissue associations from automated text-mining of biomedical literature
Measurement: association by text-mining

Genes (11):
- RANBP3 (RAN binding protein 3)
- MRI1 (methylthioribose-1-phosphate isomerase 1)
- UCN3 (urocortin 3)
- KCNN3 (potassium calcium-activated channel subfamily N member 3)
- CRHR2 (corticotropin releasing hormone receptor 2)
- HTR1A (5-hydroxytryptamine receptor 1A)
- POMC (proopiomelanocortin)
- OPRM1 (opioid receptor mu 1)
- GHRL (ghrelin and obestatin prepropeptide)
- AR (androgen receptor)
- CRH (corticotropin releasing hormone)
